Organism: Danio rerio
Source: Alliance of Genome Resources disease annotations
Evidence codes: IEA electronic annotation

Associated genes (2):
- slc34a1b (solute carrier family 34 member 1b): marker via orthology, IEA based on Slc34a1 (Rno)
- fgf23 (fibroblast growth factor 23): implicated via orthology, IEA based on FGF23 (Hsa)

Further genes annotated to more specific terms (9):
clcn5a clcn5b fam20ca fam20cb fgf2 nherf1a nherf1b phex slc34a1a

Disease: hypophosphatemia
A phosphorus metabolism disease that is characterized by hypophosphatemia and the symptoms of osteomalacia including bone pain, skeletal deformities and osteoarthritis.
Identifier: DOID:0050336
Synonyms: hypophosphatemias
Parent terms: is a phosphorus metabolism disease
Child terms with annotated genes: hypophosphatemic nephrolithiasis/osteoporosis (4); Hypophosphatemic Rickets (9); Familial Hypophosphatemia (9)
